microRNA set: aggresome (GO:0016235)
Species: Homo sapiens
Database: miEAA, GO Annotations indirect mature

microRNAs (701):
hsa-let-7a-5p, hsa-let-7b-5p, hsa-let-7e-5p, hsa-miR-1-3p, hsa-miR-100-5p, hsa-miR-101-3p, hsa-miR-103a-3p, hsa-miR-106a-3p, hsa-miR-106a-5p, hsa-miR-106b-5p, hsa-miR-107, hsa-miR-10a-5p, hsa-miR-10b-3p, hsa-miR-10b-5p, hsa-miR-1178-3p, hsa-miR-1179, hsa-miR-1182, hsa-miR-1197, hsa-miR-1202, hsa-miR-1207-5p, hsa-miR-122-5p, hsa-miR-1226-3p, hsa-miR-1228-3p, hsa-miR-1229-3p, hsa-miR-1236-3p,
hsa-miR-1237-3p, hsa-miR-1238-3p, hsa-miR-124-3p, hsa-miR-1245a, hsa-miR-1245b-5p, hsa-miR-1247-3p, hsa-miR-1248, hsa-miR-1250-3p, hsa-miR-1252-3p, hsa-miR-1255a, hsa-miR-1255b-2-3p, hsa-miR-1255b-5p, hsa-miR-125a-3p, hsa-miR-125b-5p, hsa-miR-1262, hsa-miR-1266-3p, hsa-miR-1266-5p, hsa-miR-1273h-5p, hsa-miR-1276, hsa-miR-1281, hsa-miR-1286, hsa-miR-129-5p, hsa-miR-1292-5p, hsa-miR-1296-5p, hsa-miR-1297,
hsa-miR-1299, hsa-miR-1301-3p, hsa-miR-1303, hsa-miR-1304-3p, hsa-miR-1306-5p, hsa-miR-130a-3p, hsa-miR-130b-3p, hsa-miR-130b-5p, hsa-miR-132-3p, hsa-miR-133a-3p, hsa-miR-133b, hsa-miR-1343-5p, hsa-miR-135a-5p, hsa-miR-135b-5p, hsa-miR-136-5p, hsa-miR-140-5p, hsa-miR-142-3p, hsa-miR-142-5p, hsa-miR-143-3p, hsa-miR-1468-3p, hsa-miR-146a-3p, hsa-miR-146a-5p, hsa-miR-146b-5p, hsa-miR-148a-3p, hsa-miR-148b-5p,
hsa-miR-149-3p, hsa-miR-149-5p, hsa-miR-150-5p, hsa-miR-151a-3p, hsa-miR-152-3p, hsa-miR-153-5p, hsa-miR-154-3p, hsa-miR-155-3p, hsa-miR-155-5p, hsa-miR-15a-5p, hsa-miR-15b-5p, hsa-miR-16-5p, hsa-miR-17-3p, hsa-miR-17-5p, hsa-miR-181a-5p, hsa-miR-181b-5p, hsa-miR-181c-5p, hsa-miR-181d-5p, hsa-miR-1827, hsa-miR-183-5p, hsa-miR-185-5p, hsa-miR-186-3p, hsa-miR-186-5p, hsa-miR-18a-3p, hsa-miR-18a-5p,
hsa-miR-1910-3p, hsa-miR-1913, hsa-miR-1914-5p, hsa-miR-1915-3p, hsa-miR-192-5p, hsa-miR-193b-3p, hsa-miR-193b-5p, hsa-miR-195-5p, hsa-miR-196a-5p, hsa-miR-197-3p, hsa-miR-19a-3p, hsa-miR-19a-5p, hsa-miR-19b-1-5p, hsa-miR-19b-2-5p, hsa-miR-19b-3p, hsa-miR-200c-3p, hsa-miR-203a-3p, hsa-miR-204-5p, hsa-miR-2052, hsa-miR-2053, hsa-miR-20a-5p, hsa-miR-20b-5p, hsa-miR-210-3p, hsa-miR-2115-5p, hsa-miR-2116-5p,
hsa-miR-212-3p, hsa-miR-214-3p, hsa-miR-214-5p, hsa-miR-215-3p, hsa-miR-215-5p, hsa-miR-218-5p, hsa-miR-22-3p, hsa-miR-22-5p, hsa-miR-221-3p, hsa-miR-222-3p, hsa-miR-223-3p, hsa-miR-223-5p, hsa-miR-2276-5p, hsa-miR-24-3p, hsa-miR-2467-3p, hsa-miR-25-3p, hsa-miR-2681-5p, hsa-miR-26a-5p, hsa-miR-26b-5p, hsa-miR-296-3p, hsa-miR-29a-3p, hsa-miR-29b-3p, hsa-miR-29c-3p, hsa-miR-301a-3p, hsa-miR-301b-3p,
hsa-miR-302a-3p, hsa-miR-302b-3p, hsa-miR-302c-3p, hsa-miR-302d-3p, hsa-miR-302e, hsa-miR-30a-5p, hsa-miR-30b-3p, hsa-miR-30c-1-3p, hsa-miR-30c-2-3p, hsa-miR-30d-5p, hsa-miR-30e-3p, hsa-miR-31-5p, hsa-miR-3122, hsa-miR-3124-3p, hsa-miR-3125, hsa-miR-3127-3p, hsa-miR-3142, hsa-miR-3147, hsa-miR-3148, hsa-miR-3149, hsa-miR-3151-3p, hsa-miR-3152-5p, hsa-miR-3153, hsa-miR-3154, hsa-miR-3158-3p,
hsa-miR-3159, hsa-miR-3160-3p, hsa-miR-3162-3p, hsa-miR-3163, hsa-miR-3168, hsa-miR-3179, hsa-miR-3180-5p, hsa-miR-3183, hsa-miR-3185, hsa-miR-3187-3p, hsa-miR-3192-3p, hsa-miR-3194-5p, hsa-miR-32-3p, hsa-miR-32-5p, hsa-miR-3200-5p, hsa-miR-3202, hsa-miR-320a-3p, hsa-miR-324-3p, hsa-miR-324-5p, hsa-miR-326, hsa-miR-328-3p, hsa-miR-330-5p, hsa-miR-331-3p, hsa-miR-335-5p, hsa-miR-339-5p,
hsa-miR-340-5p, hsa-miR-342-3p, hsa-miR-346, hsa-miR-34a-5p, hsa-miR-34b-3p, hsa-miR-34c-5p, hsa-miR-361-5p, hsa-miR-3613-3p, hsa-miR-3614-5p, hsa-miR-3619-5p, hsa-miR-3620-3p, hsa-miR-3622b-5p, hsa-miR-363-3p, hsa-miR-3657, hsa-miR-365a-3p, hsa-miR-365b-3p, hsa-miR-3661, hsa-miR-3664-3p, hsa-miR-3666, hsa-miR-367-3p, hsa-miR-3672, hsa-miR-3674, hsa-miR-3688-3p, hsa-miR-3689a-3p, hsa-miR-3689b-3p,
hsa-miR-3689c, hsa-miR-3689d, hsa-miR-370-3p, hsa-miR-371a-5p, hsa-miR-371b-5p, hsa-miR-372-3p, hsa-miR-372-5p, hsa-miR-373-3p, hsa-miR-373-5p, hsa-miR-374a-5p, hsa-miR-374c-5p, hsa-miR-375-3p, hsa-miR-377-5p, hsa-miR-378a-3p, hsa-miR-378a-5p, hsa-miR-383-3p, hsa-miR-3907, hsa-miR-3909, hsa-miR-3913-3p, hsa-miR-3913-5p, hsa-miR-3914, hsa-miR-3916, hsa-miR-3922-5p, hsa-miR-3925-3p, hsa-miR-3925-5p,
hsa-miR-3934-5p, hsa-miR-3960, hsa-miR-3972, hsa-miR-3978, hsa-miR-423-3p, hsa-miR-423-5p, hsa-miR-424-5p, hsa-miR-425-3p, hsa-miR-4251, hsa-miR-4255, hsa-miR-4257, hsa-miR-4261, hsa-miR-4262, hsa-miR-4263, hsa-miR-4267, hsa-miR-4271, hsa-miR-4273, hsa-miR-4282, hsa-miR-4287, hsa-miR-4291, hsa-miR-4295, hsa-miR-4302, hsa-miR-4306, hsa-miR-4310, hsa-miR-4323,
hsa-miR-4324, hsa-miR-4329, hsa-miR-4330, hsa-miR-4424, hsa-miR-4425, hsa-miR-4428, hsa-miR-4433a-5p, hsa-miR-4433b-5p, hsa-miR-4435, hsa-miR-4436b-3p, hsa-miR-4438, hsa-miR-4446-5p, hsa-miR-4455, hsa-miR-4465, hsa-miR-4467, hsa-miR-4469, hsa-miR-4477a, hsa-miR-4482-3p, hsa-miR-4485-5p, hsa-miR-4496, hsa-miR-4499, hsa-miR-449a, hsa-miR-449b-5p, hsa-miR-450a-1-3p, hsa-miR-4514,
hsa-miR-4518, hsa-miR-451b, hsa-miR-452-3p, hsa-miR-4520-2-3p, hsa-miR-4520-3p, hsa-miR-4522, hsa-miR-4524a-3p, hsa-miR-4524a-5p, hsa-miR-4524b-3p, hsa-miR-4524b-5p, hsa-miR-4529-3p, hsa-miR-4530, hsa-miR-4537, hsa-miR-454-3p, hsa-miR-455-3p, hsa-miR-4632-5p, hsa-miR-4635, hsa-miR-4641, hsa-miR-4644, hsa-miR-4645-5p, hsa-miR-4649-3p, hsa-miR-4652-3p, hsa-miR-4654, hsa-miR-4660, hsa-miR-4662a-3p,
hsa-miR-4673, hsa-miR-4677-5p, hsa-miR-4680-5p, hsa-miR-4682, hsa-miR-4684-3p, hsa-miR-4685-3p, hsa-miR-4685-5p, hsa-miR-4692, hsa-miR-4694-3p, hsa-miR-4695-3p, hsa-miR-4696, hsa-miR-4697-3p, hsa-miR-4701-3p, hsa-miR-4701-5p, hsa-miR-4706, hsa-miR-4707-3p, hsa-miR-4708-5p, hsa-miR-4709-5p, hsa-miR-4711-5p, hsa-miR-4712-3p, hsa-miR-4722-5p, hsa-miR-4723-3p, hsa-miR-4725-3p, hsa-miR-4726-3p, hsa-miR-4728-5p,
hsa-miR-4729, hsa-miR-4730, hsa-miR-4743-3p, hsa-miR-4747-5p, hsa-miR-4749-5p, hsa-miR-4753-3p, hsa-miR-4753-5p, hsa-miR-4755-3p, hsa-miR-4755-5p, hsa-miR-4762-3p, hsa-miR-4763-3p, hsa-miR-4768-3p, hsa-miR-4768-5p, hsa-miR-4769-5p, hsa-miR-4770, hsa-miR-4772-3p, hsa-miR-4781-5p, hsa-miR-4786-3p, hsa-miR-4786-5p, hsa-miR-4793-3p, hsa-miR-483-3p, hsa-miR-483-5p, hsa-miR-484, hsa-miR-487a-3p, hsa-miR-488-3p,
hsa-miR-490-5p, hsa-miR-491-3p, hsa-miR-495-3p, hsa-miR-496, hsa-miR-497-5p, hsa-miR-498-5p, hsa-miR-5000-5p, hsa-miR-5006-3p, hsa-miR-500a-5p, hsa-miR-500b-3p, hsa-miR-503-5p, hsa-miR-504-3p, hsa-miR-5047, hsa-miR-505-3p, hsa-miR-5087, hsa-miR-5088-3p, hsa-miR-5093, hsa-miR-511-3p, hsa-miR-513c-5p, hsa-miR-514a-5p, hsa-miR-514b-5p, hsa-miR-5187-5p, hsa-miR-518c-5p, hsa-miR-5196-5p, hsa-miR-5197-3p,
hsa-miR-5197-5p, hsa-miR-519a-3p, hsa-miR-519b-3p, hsa-miR-519c-3p, hsa-miR-519d-3p, hsa-miR-519d-5p, hsa-miR-520a-3p, hsa-miR-520a-5p, hsa-miR-520b-3p, hsa-miR-520c-3p, hsa-miR-520d-3p, hsa-miR-520d-5p, hsa-miR-520e-3p, hsa-miR-520g-3p, hsa-miR-520h, hsa-miR-524-5p, hsa-miR-525-5p, hsa-miR-526b-3p, hsa-miR-526b-5p, hsa-miR-539-5p, hsa-miR-544a, hsa-miR-545-3p, hsa-miR-548a-5p, hsa-miR-548ab, hsa-miR-548ac,
hsa-miR-548ad-5p, hsa-miR-548ae-3p, hsa-miR-548ae-5p, hsa-miR-548ah-3p, hsa-miR-548aj-3p, hsa-miR-548aj-5p, hsa-miR-548ak, hsa-miR-548am-3p, hsa-miR-548am-5p, hsa-miR-548ap-5p, hsa-miR-548aq-3p, hsa-miR-548aq-5p, hsa-miR-548ar-5p, hsa-miR-548as-5p, hsa-miR-548at-5p, hsa-miR-548au-3p, hsa-miR-548au-5p, hsa-miR-548aw, hsa-miR-548ay-5p, hsa-miR-548az-5p, hsa-miR-548b-5p, hsa-miR-548bb-3p, hsa-miR-548bb-5p, hsa-miR-548c-3p, hsa-miR-548c-5p,
hsa-miR-548d-3p, hsa-miR-548d-5p, hsa-miR-548e-5p, hsa-miR-548f-5p, hsa-miR-548g-5p, hsa-miR-548h-3p, hsa-miR-548h-5p, hsa-miR-548i, hsa-miR-548j-3p, hsa-miR-548j-5p, hsa-miR-548m, hsa-miR-548n, hsa-miR-548o-5p, hsa-miR-548p, hsa-miR-548s, hsa-miR-548t-5p, hsa-miR-548u, hsa-miR-548w, hsa-miR-548x-3p, hsa-miR-548x-5p, hsa-miR-548y, hsa-miR-548z, hsa-miR-549a-3p, hsa-miR-556-3p, hsa-miR-5571-5p,
hsa-miR-5584-3p, hsa-miR-5584-5p, hsa-miR-5586-3p, hsa-miR-5588-3p, hsa-miR-559, hsa-miR-5590-3p, hsa-miR-5591-3p, hsa-miR-561-3p, hsa-miR-562, hsa-miR-5680, hsa-miR-5681a, hsa-miR-5688, hsa-miR-5692a, hsa-miR-5696, hsa-miR-5697, hsa-miR-570-3p, hsa-miR-5702, hsa-miR-576-3p, hsa-miR-577, hsa-miR-579-3p, hsa-miR-581, hsa-miR-588, hsa-miR-589-3p, hsa-miR-595, hsa-miR-598-5p,
hsa-miR-606, hsa-miR-6073, hsa-miR-6076, hsa-miR-6080, hsa-miR-6086, hsa-miR-6088, hsa-miR-609, hsa-miR-6090, hsa-miR-6124, hsa-miR-6126, hsa-miR-6128, hsa-miR-6132, hsa-miR-615-3p, hsa-miR-616-3p, hsa-miR-616-5p, hsa-miR-6165, hsa-miR-622, hsa-miR-627-3p, hsa-miR-627-5p, hsa-miR-631, hsa-miR-642a-5p, hsa-miR-642b-5p, hsa-miR-646, hsa-miR-648, hsa-miR-6499-3p,
hsa-miR-6500-3p, hsa-miR-6504-3p, hsa-miR-6507-3p, hsa-miR-6511a-5p, hsa-miR-6513-5p, hsa-miR-6514-3p, hsa-miR-6514-5p, hsa-miR-6515-3p, hsa-miR-652-3p, hsa-miR-655-3p, hsa-miR-664a-3p, hsa-miR-664b-3p, hsa-miR-665, hsa-miR-670-3p, hsa-miR-6715a-3p, hsa-miR-6721-5p, hsa-miR-6728-5p, hsa-miR-6731-5p, hsa-miR-6733-5p, hsa-miR-6734-3p, hsa-miR-6735-3p, hsa-miR-6735-5p, hsa-miR-6736-3p, hsa-miR-6736-5p, hsa-miR-6739-3p,
hsa-miR-6739-5p, hsa-miR-6741-5p, hsa-miR-6746-5p, hsa-miR-6748-3p, hsa-miR-6749-3p, hsa-miR-675-5p, hsa-miR-6750-5p, hsa-miR-6752-3p, hsa-miR-6753-5p, hsa-miR-6756-3p, hsa-miR-6758-5p, hsa-miR-6760-5p, hsa-miR-6761-5p, hsa-miR-6764-5p, hsa-miR-6769b-3p, hsa-miR-6771-3p, hsa-miR-6772-5p, hsa-miR-6773-3p, hsa-miR-6778-3p, hsa-miR-6779-5p, hsa-miR-6780a-5p, hsa-miR-6780b-5p, hsa-miR-6784-3p, hsa-miR-6785-5p, hsa-miR-6788-3p,
hsa-miR-6788-5p, hsa-miR-6795-3p, hsa-miR-6796-3p, hsa-miR-6797-3p, hsa-miR-6798-5p, hsa-miR-6799-5p, hsa-miR-6800-3p, hsa-miR-6801-3p, hsa-miR-6808-5p, hsa-miR-6809-3p, hsa-miR-6810-3p, hsa-miR-6811-3p, hsa-miR-6815-3p, hsa-miR-6815-5p, hsa-miR-6817-3p, hsa-miR-6819-3p, hsa-miR-6820-5p, hsa-miR-6821-5p, hsa-miR-6822-5p, hsa-miR-6826-3p, hsa-miR-6828-5p, hsa-miR-6832-3p, hsa-miR-6833-3p, hsa-miR-6836-3p, hsa-miR-6836-5p,
hsa-miR-6837-5p, hsa-miR-6838-5p, hsa-miR-6840-3p, hsa-miR-6845-3p, hsa-miR-6847-3p, hsa-miR-6849-3p, hsa-miR-6851-5p, hsa-miR-6852-3p, hsa-miR-6853-5p, hsa-miR-6854-3p, hsa-miR-6856-5p, hsa-miR-6857-3p, hsa-miR-6859-5p, hsa-miR-6862-3p, hsa-miR-6864-3p, hsa-miR-6864-5p, hsa-miR-6865-3p, hsa-miR-6865-5p, hsa-miR-6867-3p, hsa-miR-6868-3p, hsa-miR-6873-3p, hsa-miR-6874-3p, hsa-miR-6877-3p, hsa-miR-6879-5p, hsa-miR-6880-5p,
hsa-miR-6883-5p, hsa-miR-6885-3p, hsa-miR-6886-3p, hsa-miR-6886-5p, hsa-miR-6887-3p, hsa-miR-6888-3p, hsa-miR-6888-5p, hsa-miR-6890-3p, hsa-miR-6892-3p, hsa-miR-6893-3p, hsa-miR-6893-5p, hsa-miR-6894-3p, hsa-miR-7-1-3p, hsa-miR-7-2-3p, hsa-miR-7-5p, hsa-miR-7106-5p, hsa-miR-7110-3p, hsa-miR-7112-3p, hsa-miR-7113-3p, hsa-miR-7151-3p, hsa-miR-7153-5p, hsa-miR-7156-5p, hsa-miR-7157-5p, hsa-miR-7160-5p, hsa-miR-7161-3p,
hsa-miR-7161-5p, hsa-miR-744-5p, hsa-miR-7515, hsa-miR-759, hsa-miR-760, hsa-miR-761, hsa-miR-764, hsa-miR-766-3p, hsa-miR-769-3p, hsa-miR-769-5p, hsa-miR-7843-3p, hsa-miR-7843-5p, hsa-miR-7844-5p, hsa-miR-7847-3p, hsa-miR-7848-3p, hsa-miR-7850-5p, hsa-miR-7854-3p, hsa-miR-7855-5p, hsa-miR-7977, hsa-miR-8055, hsa-miR-8068, hsa-miR-8069, hsa-miR-8072, hsa-miR-8075, hsa-miR-8079,
hsa-miR-8081, hsa-miR-8085, hsa-miR-873-3p, hsa-miR-873-5p, hsa-miR-875-3p, hsa-miR-877-3p, hsa-miR-877-5p, hsa-miR-887-5p, hsa-miR-888-5p, hsa-miR-892c-5p, hsa-miR-9-5p, hsa-miR-92a-1-5p, hsa-miR-92a-3p, hsa-miR-92b-3p, hsa-miR-93-3p, hsa-miR-93-5p, hsa-miR-935, hsa-miR-937-5p, hsa-miR-938, hsa-miR-939-5p, hsa-miR-940, hsa-miR-9500, hsa-miR-96-5p, hsa-miR-98-5p, hsa-miR-99b-3p,
hsa-miR-99b-5p
